CHMP1B-AS1
Homo sapiens, Enrichr library lncHUB lncRNA Co-Expression

Set type: genes whose expression correlates most with the named gene across public RNA-seq samples
Resource: https://amp.pharm.mssm.edu/lnchub/

Genes (100):
AFAP1L2, AFG3L2, ARHGEF35, ARL4D, ATF1, ATF3, ATL2, ATP6V1D, C3orf52, CAV2, CDC50B, CDKN1A, CDS1, CEP76, CHMP1B, CHMP5, CLIC3, CLIP1, CLIP4, COQ10B, CRYBG3, DRC11, DUOX1, DUOXA1, DUSP11,
DUSP14, DUSP5, EVPLL, F11R, FOXE1, FZD6, GINM1, HBEGF, HOMER1, IER3IP1, KCNJ15, LPCAT2, MALL, MBD2, MESD, METTL4, MIMS1, MISO1, MPPE1, MPZL2, MPZL3, MUC15, MYL12A, MYL12B, NAPG,
NKX2-1, NMRK1, NUS1, OSTF1, PARD6G, PAX8, PDCD10, PERP, PEX13, PIGA, PLS3, PPP1R14C, PPP1R2, PPP1R2B, PPP4R1, PRPF18, PRRG4, PSMG2, PTPN2, RAB12, RAB1A, RIOX2, RNMT, SEH1L, SELENOF,
SIK1, SIK1B, SLC26A4, SLC49A4, SMAD2, SMNDC1, SNAPC1, SOWAHC, SYTL3, TBC1D2, TG, TGIF1, TMEM267, TPMT, TPO, TRIP4, TSHR, TVP23B, TWSG1, TXNL1, VAPA, VEZT, VPS4B, YES1, YPEL5
